# alopecia

Organism: Homo sapiens
Source: Enrichr library OMIM Disease
Set type: genes associated with a disease
Resource: http://www.omim.org/downloads

Genes (11):
AA1, AA2, AFA1, AGA2, AGA3, AHSG, APMR2, CLDN1, FOXN1, HR, RBM28
